abnormal fetal ductus arteriosus morphology
Mus musculus, Mouse Genome Informatics, Mammalian Phenotype annotations of single-gene genotypes

any structural anomaly of the fetal vessel that connects the left pulmonary artery with the descending aorta; the ductus arteriosus normally regresses into a fibrous cord, the ligamentum arteriousum after birth

Identifier: MP:0010564
Synonyms: abnormal arterial canal morphology; abnormal arterial duct morphology; abnormal Botallo duct morphology; abnormal ductus Botallo morphology; abnormal foetal ductus arteriosus morphology
Parent terms: is a abnormal vascular development
Child terms with annotated genes: patent ductus arteriosus (14); absent fetal ductus arteriosus (1); premature closure of the ductus arteriosus (2)

Genes whose perturbation gives this phenotype (3):
- Ripply3 (ripply transcriptional repressor 3): Ripply3<tm1Sjt>/Ripply3<tm1Sjt> PMID:21177346
- Prrx1 (paired related homeobox 1): Prrx1<tm1Tex>/Prrx1<tm1Tex> PMID:10664157
- Tfap2b (transcription factor AP-2 beta): Tfap2b<em1Fenli>/Tfap2b<em1Fenli> PMID:29804851

Further genes annotated to more specific terms (16):
- Cacna1c (calcium channel, voltage-dependent, L type, alpha 1C subunit)
- Del(16Dgcr2-Hira)1Rak
- Ednra (endothelin receptor type A)
- Foxc1 (forkhead box C1)
- Gpc3 (glypican 3)
- Hpgd (hydroxyprostaglandin dehydrogenase 15 (NAD))
- Matr3 (matrin 3)
- Ntf3 (neurotrophin 3)
- Pcsk5 (proprotein convertase subtilisin/kexin type 5)
- Plxnd1 (plexin D1)
- Ptger4 (prostaglandin E receptor 4 (subtype EP4))
- Ptgs2 (prostaglandin-endoperoxide synthase 2)
- Rbpms (RNA binding protein gene with multiple splicing)
- Slco2a1 (solute carrier organic anion transporter family, member 2a1)
- Smarca4 (SWI/SNF related, matrix associated, actin dependent regulator of chromatin, subfamily a, member 4)
- Tbc1d32 (TBC1 domain family, member 32)
